Organism: Homo sapiens
Source: Harmonizome dataset CTD Gene-Chemical Interactions
Set type: chemical
Association: gene-chemical associations by manual literature curation
Measurement: association by literature curation

Genes (19):
- AR (androgen receptor)
- CASP3 (caspase 3)
- CCNA2 (cyclin A2)
- CCNE1 (cyclin E1)
- CDK1 (cyclin dependent kinase 1)
- CLDN5 (claudin 5)
- GCLC (glutamate-cysteine ligase catalytic subunit)
- HMOX1 (heme oxygenase 1)
- IL2 (interleukin 2)
- JUNB (JunB proto-oncogene, AP-1 transcription factor subunit)
- MAPK3 (mitogen-activated protein kinase 3)
- MYC (MYC proto-oncogene, bHLH transcription factor)
- OCLN (occludin)
- PARP1 (poly(ADP-ribose) polymerase 1)
- PPARA (peroxisome proliferator activated receptor alpha)
- PPARG (peroxisome proliferator activated receptor gamma)
- TJP1 (tight junction protein 1)
- TNF (tumor necrosis factor)
- TRPV1 (transient receptor potential cation channel subfamily V member 1)

Gene list: gamma-Linolenic Acid
A C18, omega-6 acid fatty acid comprising a linolenic acid having cis- double bonds at positions 6, 9 and 12. (Chemical Entities of Biological Interest Ontology, CHEBI_28661)
Link: http://ctdbase.org/detail.go?type=chem&acc=D017965
